uterine artery
Mus musculus, Alliance of Genome Resources curated wild-type expression

Identifier: EMAPA:37024
Parent terms: is a artery
Aspect: anatomical structure

Genes expressed here (1):
- Pdgfa (platelet derived growth factor, alpha): (TS28, knock-in reporter) PMID:25166724
